Organism: Homo sapiens
Source: Harmonizome dataset HMDB Metabolites of Enzymes
Set type: metabolite
Association: protein-metabolite associations by manual literature curation
Measurement: association by literature curation

Genes (34):
- P4HB (prolyl 4-hydroxylase subunit beta)
- APOA4 (apolipoprotein A4)
- LIPF (lipase F, gastric type)
- LPL (lipoprotein lipase)
- PNLIPRP1 (pancreatic lipase related protein 1)
- DGAT1 (diacylglycerol O-acyltransferase 1)
- MOGAT3 (monoacylglycerol O-acyltransferase 3)
- SLC27A1 (solute carrier family 27 member 1)
- LIPC (lipase C, hepatic type)
- CES1 (carboxylesterase 1)
- LIPG (lipase G, endothelial type)
- MGLL (monoglyceride lipase)
- PLB1 (phospholipase B1)
- CEL (carboxyl ester lipase)
- PNLIPRP2 (pancreatic lipase related protein 2 (gene/pseudogene))
- CPT1A (carnitine palmitoyltransferase 1A)
- DGAT2 (diacylglycerol O-acyltransferase 2)
- APOB (apolipoprotein B)
- MOGAT2 (monoacylglycerol O-acyltransferase 2)
- CPT2 (carnitine palmitoyltransferase 2)
- LIPE (lipase E, hormone sensitive type)
- MTTP (microsomal triglyceride transfer protein)
- APOA1 (apolipoprotein A1)
- APOC3 (apolipoprotein C3)
- CPT1B (carnitine palmitoyltransferase 1B)
- LIPA (lipase A, lysosomal acid type)
- CETP (cholesteryl ester transfer protein)
- APOE (apolipoprotein E)
- PNLIP (pancreatic lipase)
- PNPLA3 (patatin like domain 3, 1-acylglycerol-3-phosphate O-acyltransferase)
- APOA5 (apolipoprotein A5)
- MOGAT1 (monoacylglycerol O-acyltransferase 1)
- PNPLA4 (patatin like domain 4, phospholipase and triacylglycerol lipase)
- CD36 (CD36 molecule (CD36 blood group))

Set: TG(16:0/20:4(8Z,11Z,14Z,17Z)/22:4(7Z,10Z,13Z,16Z))
Link: http://www.hmdb.ca/metabolites/HMDB44548
